Organism: Xenopus tropicalis
Source: Alliance of Genome Resources disease annotations
Evidence codes: IEA electronic annotation

Associated genes (1):
- clcc1 (chloride channel CLIC-like 1): implicated via orthology, IEA based on CLCC1 (Hsa)

Disease: retinitis pigmentosa 32
A retinitis pigmentosa that has material basis inhomozygous mutation in the CLCC1 gene on chromosome 1p13.
Identifier: DOID:0110355
Synonyms: RP32
Parent terms: is a retinitis pigmentosa
